Organism: Homo sapiens
Source: Probes & Drugs

Targets (5):
- ALDH1A1 (aldehyde dehydrogenase 1 family member A1): biochemical pActivity 5.45
- GAA (alpha glucosidase): biochemical pActivity 4.3
- NPSR1 (neuropeptide S receptor 1): biochemical pActivity 5.0
- RORC (RAR related orphan receptor C): biochemical pActivity 7.6
- TSHR (thyroid stimulating hormone receptor): biochemical pActivity 4.4

Compound: PD230895
